# PID_INTEGRIN_CS_PATHWAY

Organism: Rattus norvegicus
Source: MSigDB C2, Enrichment Map gene sets
Note: members projected from human orthologs

Genes (22):
- Itga1 (integrin subunit alpha 1)
- Itga11 (integrin subunit alpha 11)
- Itga2 (integrin subunit alpha 2)
- Itga2b (integrin subunit alpha 2b)
- Itga3 (integrin subunit alpha 3)
- Itga4 (integrin subunit alpha 4)
- Itga5 (integrin subunit alpha 5)
- Itga6 (integrin subunit alpha 6)
- Itga7 (integrin subunit alpha 7)
- Itga8 (integrin subunit alpha 8)
- Itga9 (integrin subunit alpha 9)
- Itgad (integrin subunit alpha D)
- Itgal (integrin subunit alpha L)
- Itgam (integrin subunit alpha M)
- Itgav (integrin subunit alpha V)
- Itgax (integrin subunit alpha X)
- Itgb1 (integrin subunit beta 1)
- Itgb2 (integrin subunit beta 2)
- Itgb4 (integrin subunit beta 4)
- Itgb6 (integrin subunit beta 6)
- Itgb7 (integrin subunit beta 7)
- Itgb8 (integrin subunit beta 8)
